microRNA set: glutathione deglycation (GO:0036531)
Species: Homo sapiens
Database: miEAA, GO Annotations indirect mature

microRNAs (12):
- hsa-miR-5680
- hsa-miR-3674
- hsa-miR-92a-3p
- hsa-miR-4478
- hsa-miR-3929
- hsa-miR-4438
- hsa-miR-222-3p
- hsa-miR-92b-3p
- hsa-miR-135b-3p
- hsa-miR-203a-3p
- hsa-miR-26b-5p
- hsa-miR-6806-5p
